GO term: maternal aggressive behavior
Species: Sus scrofa
Database: Gene Ontology annotations
Description: Aggressive behavior of a female to protect her offspring from a threat.
Identifier: GO:0002125
Synonyms: maternal aggression
Parent terms: is a aggressive behavior
Aspect: biological process
Evidence codes: IBA biological aspect of ancestor; IEA electronic annotation

Genes annotated directly (3):
- CRHBP (corticotropin releasing hormone binding protein): involved in, IEA
- AVP (vasopressin): involved in, IBA
- OXT (oxytocin/neurophysin I prepropeptide): involved in, IBA
